negative regulation of regulatory ncRNA-mediated heterochromatin formation
Homo sapiens, Gene Ontology annotations

Any process that decreases the frequency, rate or extent of non-coding RNA-mediated heterochromatin formation.

Identifier: GO:0060906
Synonyms: negative regulation of ncRNA-mediated heterochromatin formation; negative regulation of RNAi-mediated heterochromatin assembly
Parent terms: is a regulation of regulatory ncRNA-mediated heterochromatin formation; is a negative regulation of heterochromatin formation; is a negative regulation of gene silencing by regulatory ncRNA
Regulates: negatively regulates regulatory ncRNA-mediated heterochromatin formation
Aspect: biological process
Evidence codes: IBA biological aspect of ancestor

Genes annotated directly (3):
- ERI1 (exoribonuclease 1): involved in, IBA
- ERI2 (ERI1 exoribonuclease family member 2): involved in, IBA
- ERI3 (ERI1 exoribonuclease family member 3): involved in, IBA
